Phenotype: normal RNA localization to nucleus
Species: Schizosaccharomyces pombe
Database: PomBase single-locus phenotype annotations
Description: A cell phenotype observed in the vegetative growth phase of the life cycle in which the localization of an RNA to the nucleus is normal (i.e. indistinguishable from wild type).
Identifier: FYPO:0005536
Synonyms: normal RNA localisation to nucleus; normal RNA localization to nucleus during mitotic cell cycle; normal RNA localization to nucleus during vegetative growth
Parent terms: is a normal cellular process during vegetative growth; is a localization phenotype during vegetative growth; is a normal RNA localization

Genes whose perturbation gives this phenotype (1):
- ter1 (ncRNA): ter1-STEloop (nucleotide_mutation, Overexpression, microscopy) PMID:26305931
